GO term: oligopeptide transmembrane transport
Species: Bos taurus
Database: Gene Ontology annotations
Description: The process in which an oligopeptide is transported across a membrane. Oligopeptides are molecules that contain a small number (2 to 20) of amino-acid residues connected by peptide linkages.
Identifier: GO:0035672
Synonyms: oligopeptide membrane transport
Parent terms: is a oligopeptide transport; is a transmembrane transport
Child terms with annotated genes: dipeptide transmembrane transport (5); tripeptide transmembrane transport (5); oligopeptide import across plasma membrane (4)
Aspect: biological process
Evidence codes: IEA electronic annotation

Genes annotated directly (1):
- ABCB9 (ATP binding cassette subfamily B member 9): involved in, IEA

Further genes annotated to more specific terms (10):
- ABCC1 (ATP binding cassette subfamily C member 1)
- ABCC5 (ATP binding cassette subfamily C member 5)
- GJA1 (gap junction protein alpha 1)
- MFSD1 (major facilitator superfamily domain containing 1)
- SLC15A1 (solute carrier family 15 member 1)
- SLC15A2 (solute carrier family 15 member 2)
- SLC15A3 (solute carrier family 15 member 3)
- SLC15A4 (solute carrier family 15 member 4)
- SLC25A39 (solute carrier family 25 member 39)
- SLC25A40 (solute carrier family 25, member 40)
